# microtubule plus-end

Organism: Gallus gallus
Source: Gene Ontology annotations
Aspect: cellular component
Evidence codes: IBA biological aspect of ancestor; IEA electronic annotation; ISS sequence or structural similarity

The growing (plus) end of a microtubule. In vitro, microtubules polymerize more quickly at the plus end than at the minus end. In vivo, microtubule growth occurs only at the plus end, and the plus end switches between periods of growth and shortening, a behavior known as dynamic instability.

Genes annotated directly (11):
- CDK5RAP2 (CDK5 regulatory subunit associated protein 2): is active in, IBA | located in, IEA
- CLIP1 (CAP-Gly domain containing linker protein 1): is active in, IBA | located in, ISS
- CLIP2 (CAP-GLY domain containing linker protein 2): is active in, IBA | located in, IEA
- DCTN1 (dynactin subunit 1): located in, ISS
- GAS2L2 (growth arrest specific 2 like 2): colocalizes with, IBA
- KIF18B (kinesin family member 18B): located in, IEA
- LOC100859468 (SLAIN motif-containing protein-like): colocalizes with, IBA
- MAPRE1 (microtubule associated protein RP/EB family member 1): located in, IEA
- NUMA1 (nuclear mitotic apparatus protein 1): located in, IEA
- SLAIN1 (SLAIN motif family member 1): colocalizes with, IBA
- SLAIN2 (SLAIN motif family member 2): colocalizes with, IBA; IEA

Genes annotated directly: is active in, IBA (5):
MAPRE2, KNSTRN, NCKAP5, MAPRE3, CLIP4

Identifier: GO:0035371
Synonyms: growing microtubule plus end; microtubule plus end
Parent terms: is a microtubule end
